# Goldberg-Shprintzen syndrome

Organism: Mus musculus
Source: Alliance of Genome Resources disease annotations
Evidence codes: IEA electronic annotation; TAS traceable author statement

A syndrome characterized by intellectual disability, specific facial gestalt and Hirschsprung's disease and that has material basis in homozygous mutation in the KIAA1279 gene on chromosome 10q21.1.

Associated genes (1):
- Kifbp (kinesin family binding protein): implicated, TAS (Kifbp<em1Hmy>) PMID:29192291; TAS (Kifbp<em2Hmy>) PMID:29192291 | implicated via orthology, IEA based on KIFBP (Hsa), kifbp (Dre)

Identifier: DOID:0060481
Synonyms: Goldberg-Shprintzen megacolon syndrome; GOSHS; KIFBP-related disorder
Parent terms: is a autosomal recessive disease; is a Hirschsprung's disease; is a syndrome; is a Craniofacial Abnormalities
